# autosomal recessive cutis laxa type IIIA

Organism: Xenopus laevis
Source: Alliance of Genome Resources disease annotations
Evidence codes: IEA electronic annotation

A autosomal recessive cutis laxa type III that has material basis in homozygous mutation in the ALDH18A1 gene on chromosome 10q24.

Associated genes (1):
- aldh18a1.L (aldehyde dehydrogenase 18 family member A1 L homeolog): implicated via orthology, IEA based on ALDH18A1 (Hsa)

Identifier: DOID:0070132
Synonyms: ALDH18A1-RELATED DE BARSY SYNDROME; ARCL3A; CUTIS LAXA-CORNEAL CLOUDING-OLIGOPHRENIA SYNDROME; DE BARSY SYNDROME A
Parent terms: is a autosomal recessive cutis laxa type III
